GO term: coumarin biosynthetic process
Species: Arabidopsis thaliana
Database: Gene Ontology annotations
Description: The chemical reactions and pathways resulting in the formation of coumarins, a class of compounds derived from the phenylacrylic skeleton of cinnamic acids.
Identifier: GO:0009805
Synonyms: coumarin anabolism; coumarin biosynthesis; coumarin formation; coumarin synthesis
Parent terms: is a phenylpropanoid biosynthetic process; is a coumarin metabolic process
Child terms with annotated genes: sideretin biosynthesis (1); fraxetin biosynthesis (1)
Aspect: biological process
Evidence codes: IBA biological aspect of ancestor; IDA direct assay; IEA electronic annotation; IMP mutant phenotype

Genes annotated directly (8):
- AT1G28680 (HXXXD-type acyl-transferase family protein): acts upstream of or within, IMP PMID:31501530
- AT1G55290 (2-oxoglutarate (2OG) and Fe(II)-dependent oxygenase superfamily protein): involved in, IEA
- AT3G12900 (2-oxoglutarate (2OG) and Fe(II)-dependent oxygenase superfamily protein): acts upstream of or within, IDA PMID:29361149; IMP PMID:29559590 | involved in, IEA
- AT3G13610 (2-oxoglutarate (2OG) and Fe(II)-dependent oxygenase superfamily protein): acts upstream of or within, IMP PMID:18547395 | involved in, IMP PMID:24246380; IEA
- AT5G12270 (2-oxoglutarate (2OG) and Fe(II)-dependent oxygenase superfamily protein): involved in, IEA
- CCoAOMT1 (S-adenosyl-L-methionine-dependent methyltransferases superfamily protein): acts upstream of or within, IMP PMID:18547395
- CYP98A3 (cytochrome P450, family 98, subfamily A, polypeptide 3): acts upstream of or within, IMP PMID:16405932 | involved in, IBA
- UGT78D2 (UDP-glucosyl transferase 78D2): involved in, IDA PMID:35996753

Further genes annotated to more specific terms (1):
- CYP82C4 (cytochrome P450, family 82, subfamily C, polypeptide 4)
